AKAP8 (A-kinase anchoring protein 8)
Homo sapiens, ChEA3 tissue library, all tissues

Content: genes co-expressed with the factor in samples of this tissue

Co-expressed genes (300):
NCOA2, NDUFA9P1, ZNF561, SLC25A6P3, BNIP3P40, DCUN1D2, ASH1L, DCAF16, BRAP, CTB-50L17.2, SPATA2, TNPO1P1, CTD-2542C24.14, RP11-114M5.1, CTC-479C5.12, TRMT10A, DIP2A, AC011406.2, CD160, PURB, IGKV2OR22-4, RPS12P21, BCDIN3D, RSL24D1P8, ELOVL1,
ANKS1A, MIDEAS, DAGLB, BIN2, SURF6, BRD4, RUMY2, SRRT, ATG12, CDCA4P4, ATG4B, HSPA9, LDHAL6A, BORA, AC105402.2, TLK2, RP11-402J7.2, IRAK4, SIGLEC17P, IPO5P1, LSM10, INTS6, IER5, ROR1, MAP4K2,
RP11-1114A5.6, DUXA, SH2B3, RP4-635A23.3, PRAMEF20, NACA, PKN2, MAP2K7, RP4-814D15.2, RBM10, AC027612.3, DMAC1P1, ZNF408, HNRNPUP1, RP13-122B23.9, ZC3H18, RP11-119H12.1, CREBBP, RPL35AP23, CLP1, RP11-627K11.3, TPRX1, DDX46, SLC7A6OS, IL12RB2,
UBE2G2, BZW2, FMR1, ZNF485, MYLIP, STX8P1, HGH1, ZSCAN5B, ANKRD34A, PRAMEF15, SH3GL1, ATAD3B, MUM1, TRIM53BP, SMCR8, SLC2A4, RPL7L1P3, YY1AP1, CTB-25J19.1, PUS1, LRRC31, USP7, MARK3, CX3CR1, MRPS6,
STAG3L5P, PRAMEF6, PRAMEF19, SGK3, HNRNPCL2, RP11-39E3.5, RP11-110I1.5, PRAMEF25, UNK, NRROS, PRAMEF11, PRAMEF4, RP11-357G3.2, LEUTX, RPS20P15, HNRNPA1P36, TMEM243, PPAN, RP11-829H16.5, ZPBP2, RP5-1065J22.4, NEK2P4, MPV17L2, RP11-88I21.1, HMGB1P19,
RP11-22B23.1, PRAMEF18, KHDC1P1, EIF5, PRAMEF27, RPL5P33, RP11-1017G21.3, RP11-578F21.6, RP11-4M23.4, RP11-292B8.2, RP4-800G7.3, PRR22, MSH4, SETD1B, BRAF, ZSCAN4, PRAMEF5, SFSWAP, ERCC5, ZNF286A, DGKE, NOP2, MBD3L3, PRAMEF9, IKZF3,
NPAP1P2, DNAJC25-GNG10, ITGB2, RASAL3, SF3B2, MBD3L2, TMEM177, CYBC1, DDA1, GSDMD, TPR, NSUN5P2, WDR62, OCLN, TESPA1, NUTM1, CLASRP, TMC8, LRRFIP1, ERVV-1, DVL2, CCDC88B, MCUB, LA16C-431H6.6, ZNF687,
CBX4, IL12RB1, RPS2P55, PROX2, DDX27, SRSF2, PRAMEF22, SNIP1, PRAMEF14, SIRT7, SCAF4, ANKRD11, AC068657.2, SYMPK, JOSD1, NACAP5, TMC6, GLI2, KLF17, SPN, PIGG, LRCH4, DUSP16, PGP, NSUN2,
AC093838.4, UBALD2, EXOSC2, KDM2A, STK10, HSPA4, XCL1, PPP4R3A, IKZF1, CSNK1D, RSRC2, GMCL1, SF1, CYTH1, TRA2B, PRDM2, POM121L7P, MTMR14, PRAMEF17, FOXR1, RP1-140K8.2, TTLL13, NAT10, ARRDC2, ILF3,
SETD1A, PRPF3, RPL31P35, RBBP6, ZNHIT6, SLC22A5, SNX20, ARHGEF1, PAXBP1, CLLU1, SNRPD1, WDR97, AKAP17A, SLC30A1, MLNR, TIMM44, ARHGAP4, FAAP100, GATAD2A, PCSK7, NACA2, TRIM11, AKNA, TRIM61, TRERF1,
TADA2B, ZNF417, PRKD2, RP1-102E24.6, CCDC88C, PABPC1, TRABD, AC141586.5, ZBTB8OSP2, ACSF3, RP11-259F16.3, CCDC154, ZNF276, STAM2, ALKBH8, DHX37, FNBP4, SULT1A1, RPL23AP58, CXCR5, ZNF296, JMJD6, KRR1P1, GTF2IP13, CDC40,
ALG3, RP3-363L9.1, TTPA, ZNF679, NOP53, GLI4, RNF31, CEP85L, EHMT1, CLK3, GRK2, CORO7, NXF1, MT1XP1, RBM17, PCF11, RP11-678L1.1, RP11-554D14.4, FAM111A, ZCCHC2, KHDC1L, CCDC57, SH3BP1, RNF125, CLSPN
